Organism: Homo sapiens
Source: Harmonizome dataset Reactome Pathways 2014
Set type: pathway

Genes (23):
- AGO1 (argonaute RISC component 1)
- AGO2 (argonaute RISC catalytic component 2)
- AGO3 (argonaute RISC catalytic component 3)
- AGO4 (argonaute RISC component 4)
- DGCR8 (DGCR8 microprocessor complex subunit)
- DICER1 (dicer 1, ribonuclease III)
- DROSHA (drosha ribonuclease III)
- POLR2A (RNA polymerase II subunit A)
- POLR2B (RNA polymerase II subunit B)
- POLR2C (RNA polymerase II subunit C)
- POLR2D (RNA polymerase II subunit D)
- POLR2E (RNA polymerase II, I and III subunit E)
- POLR2F (RNA polymerase II, I and III subunit F)
- POLR2G (RNA polymerase II subunit G)
- POLR2H (RNA polymerase II, I and III subunit H)
- POLR2I (RNA polymerase II subunit I)
- POLR2J (RNA polymerase II subunit J)
- POLR2K (RNA polymerase II, I and III subunit K)
- POLR2L (RNA polymerase II, I and III subunit L)
- PRKRA (protein activator of interferon induced protein kinase EIF2AK2)
- RAN (RAN, member RAS oncogene family)
- TARBP2 (TARBP2 subunit of RISC loading complex)
- XPO5 (exportin 5)

Gene set: MicroRNA (miRNA) biogenesis
Link: http://www.reactome.org/PathwayBrowser/#/R-HSA-203927
